Gene list: GOMF_ANTIOXIDANT_ACTIVITY
Species: Mus musculus
Database: MSigDB 2026.2.Mm, GO molecular function
Description: antioxidant activity
Exact source: GO:0016209

Members (76):
- Prdx3 (peroxiredoxin 3)
- Gpx1 (glutathione peroxidase 1)
- Gpx2 (glutathione peroxidase 2)
- Prdx5 (peroxiredoxin 5)
- Selenos (selenoprotein S)
- Hba-a1 (hemoglobin alpha, adult chain 1)
- Alox5ap (arachidonate 5-lipoxygenase activating protein)
- Nxn (nucleoredoxin)
- Ptgs1 (prostaglandin-endoperoxide synthase 1)
- Apom (apolipoprotein M)
- Txndc2 (thioredoxin domain containing 2 (spermatozoa))
- Mgst3 (microsomal glutathione S-transferase 3)
- Txnrd1 (thioredoxin reductase 1)
- Gstt1 (glutathione S-transferase, theta 1)
- Lpo (lactoperoxidase)
- Gpx5 (glutathione peroxidase 5)
- Srxn1 (sulfiredoxin 1 homolog (S. cerevisiae))
- Gstp1 (glutathione S-transferase, pi 1)
- Hbb-bs (hemoglobin, beta adult s chain)
- Apoa4 (apolipoprotein A-IV)
- Sod2 (superoxide dismutase 2, mitochondrial)
- Gstp3 (glutathione S-transferase pi 3)
- Prxl2a (peroxiredoxin like 2A)
- Ptgs2 (prostaglandin-endoperoxide synthase 2)
- Txnrd2 (thioredoxin reductase 2)
- Txndc17 (thioredoxin domain containing 17)
- Gstm5 (glutathione S-transferase, mu 5)
- Trp53inp1 (transformation related protein 53 inducible nuclear protein 1)
- Prdx6 (peroxiredoxin 6)
- Ltc4s (leukotriene C4 synthase)
- Park7 (Parkinson disease (autosomal recessive, early onset) 7)
- Gpx4 (glutathione peroxidase 4)
- Mgst1 (microsomal glutathione S-transferase 1)
- Cp (ceruloplasmin)
- Nqo1 (NAD(P)H dehydrogenase, quinone 1)
- Gsto2 (glutathione S-transferase omega 2)
- Gpx3 (glutathione peroxidase 3)
- Prdx1 (peroxiredoxin 1)
- Gpx6 (glutathione peroxidase 6)
- Gstm7 (glutathione S-transferase, mu 7)
- Gstt2 (glutathione S-transferase, theta 2)
- Ambp (alpha 1 microglobulin/bikunin precursor)
- Txnrd3 (thioredoxin reductase 3)
- Gsta5 (glutathione S-transferase alpha 5)
- Gsta3 (glutathione S-transferase, alpha 3)
- Gsr (glutathione reductase)
- Pxdn (peroxidasin)
- Duox2 (dual oxidase 2)
- Selenot (selenoprotein T)
- Cat (catalase)
- Gsta2 (glutathione S-transferase, alpha 2 (Yc2))
- Ubiad1 (UbiA prenyltransferase domain containing 1)
- Sesn2 (sestrin 2)
- Mgst2 (microsomal glutathione S-transferase 2)
- Gstp2 (glutathione S-transferase, pi 2)
- Sod1 (superoxide dismutase 1, soluble)
- Upk3bl (uroplakin 3B-like)
- Epx (eosinophil peroxidase)
- Prdx2 (peroxiredoxin 2)
- Gsta1 (glutathione S-transferase, alpha 1 (Ya))
- Gpx7 (glutathione peroxidase 7)
- Apoe (apolipoprotein E)
- Mpo (myeloperoxidase)
- Cygb (cytoglobin)
- Prdx6b (peroxiredoxin 6B)
- Gsto1 (glutathione S-transferase omega 1)
- Prdx4 (peroxiredoxin 4)
- Fabp1 (fatty acid binding protein 1, liver)
- Gstk1 (glutathione S-transferase kappa 1)
- Hbb-bh2 (hemoglobin beta, bh2)
- Clic1 (chloride intracellular channel 1)
- Sod3 (superoxide dismutase 3, extracellular)
- Mb (myoglobin)
- Gpx8 (glutathione peroxidase 8 (putative))
- Ptges (prostaglandin E synthase)
- Tpo (thyroid peroxidase)
